Melanocytes
Mus musculus, PanglaoDB

Organ: Skin
Germ layer: Mesoderm

Canonical markers (29):
- Mc1r (melanocortin 1 receptor)
- Hspb1 (heat shock protein family B (small) member 1)
- Prkca (protein kinase C, alpha)
- Pparg (peroxisome proliferator activated receptor gamma)
- Tyr (tyrosinase)
- Pomc (pro-opiomelanocortin-alpha)
- Men1 (multiple endocrine neoplasia 1)
- Il24 (interleukin 24)
- Trpm1 (transient receptor potential cation channel, subfamily M, member 1)
- Bmi1 (Bmi1 proto-oncogene, polycomb ring finger)
- Ptgds (prostaglandin D2 synthase (brain))
- Tph2 (tryptophan hydroxylase 2)
- Klc2 (kinesin light chain 2)
- Dct (dopachrome tautomerase)
- Mitf (melanogenesis associated transcription factor)
- Tfap2a (transcription factor AP-2, alpha)
- Pmel (premelanosome protein)
- Rab38 (RAB38, member RAS oncogene family)
- Crabp1 (cellular retinoic acid binding protein I)
- Pax3 (paired box 3)
- Gpnmb (glycoprotein (transmembrane) nmb)
- Ppard (peroxisome proliferator activator receptor delta)
- Enpp1 (ectonucleotide pyrophosphatase/phosphodiesterase 1)
- Ptn (pleiotrophin)
- Sox9 (SRY (sex determining region Y)-box 9)
- Ctns (cystinosis, nephropathic)
- Ppara (peroxisome proliferator activated receptor alpha)
- Bnc2 (basonuclin zinc finger protein 2)
- Mlana (melan-A)

Other markers (10):
- Slc45a2 (solute carrier family 45, member 2)
- Serpinb1a (serine (or cysteine) peptidase inhibitor, clade B, member 1a)
- Tyrp1 (tyrosinase-related protein 1)
- Ahnak2 (AHNAK nucleoprotein 2)
- Filip1l (filamin A interacting protein 1-like)
- Zc3h7a (zinc finger CCCH type containing 7 A)
- Ahr (aryl-hydrocarbon receptor)
- Dkk3 (dickkopf WNT signaling pathway inhibitor 3)
- Loxl2 (lysyl oxidase-like 2)
- Slk (STE20-like kinase)
